Transcription factor: IRF4 (interferon regulatory factor 4)
Species: Homo sapiens
Database: ChEA3 tissue library, prostate
Content: genes co-expressed with the factor in samples of this tissue

Co-expressed genes (300):
LY86, COL23A1, SPATA9, CYTIP, GPR150, CATSPER3, KCNIP1, NKAPL, AC011380.8, EBF1, PRSS45P, PIK3CG, GFRA2, AOAH, CLEC5A, RP11-379K17.5, TIGIT, AC013439.4, AFP, ZNF603P, LCP2, ADRA1B, RP11-252I14.2, LTC4S, CD180,
TAGAP, ZNF366, TAFA1, CCNI2, ADAMDEC1, GIMAP5, GPR15, UGT3A2, MYO1G, CD86, ARHGAP25, CDO1, SCML4, ARHGAP30, HCLS1, HK3, DKK2, PCARE, TMIE, TXK, DOCK2, PDCD1, IKZF1, PLSCR2, CTC-224D3.1,
SUCNR1, GAPT, CD200R1, AC069257.6, RP11-668G10.2, HRH2, SPINK8, AC009014.3, PITX2, RPLP1P6, NEU4, GZMA, ZKSCAN8P1, PCDHB4, C5orf58, CLDN22, TIGD4, LMX1A, ITLN1, THEMIS, C3orf49, CR1L, RP11-38C17.1, AC010468.1, MYOZ3,
TRIM63, DOK3, CMAHP, MEGF10, RP1-13D10.3, SLCO4C1, RP11-427P5.3, CXCR4, TIFAB, P2RY13, STK32B, THPO, LST1, IL4, CETN4P, WIPF1, NRROS, GYPE, ZFP2, NME8, DOK2, TM4SF19-DYNLT2B, XCL2, ATP2B2, ABLIM2,
PTPRC, PLEK, NPL, DCLK3, AC016577.1, PRKAG3, LAT2, TRIM50, GPSM3, CD244, LRRC14B, PRSS50, C1QTNF2, GAPDHP42, RP11-411B10.4, CCDC69, AC008592.3, FHL5, TRBV6-5, PROK2, TLR1, BST1, AC019206.1, CCR8, RP11-532F6.2,
TSPO2, DEFA8P, TRAF3IP3, ITGA4, HPGDS, M1AP, CD14, BTLA, GPBAR1, CX3CR1, TFEC, FRMD1, NCF1C, TRIM54, MEOX2, SYTL3, HAAO, PRPH2, PCDH12, TRIM10, BTN2A3P, RP1-131F15.2, NMNAT3, RP11-116B13.1, C1GALT1C1L,
RP5-966M1.4, CCR5, BTNL8, OTOF, FGD2, RP11-365F18.1, CD36, MEF2C, GZMK, TRBV19, LRRC53, SPMIP2, TMCC2, RP11-652G5.2, ARPP21, LY75, FHIT, TREM1, TLR9, ROPN1L, RPL21P44, ZNF300P1, CNTN2, ZAP70, CMYA5,
GIMAP1, FGL2, CACNA2D3, CD8A, AC005682.6, FYB1, AIF1, TIMD4, RHAG, JCHAIN, GPRIN3, SPTA1, AC007919.18, CRYGN, CKMT2, RPSAP22, MTCO3P9, CRHBP, BTN1A1, CAMP, NCF1, GYPA, AC007679.4, TREML2, KAT2B,
CTD-2195M15.1, TIMP4, LEP, NLRC4, ASS1P1, CTD-2015H6.2, RP1-130G2.1, PDE1A, NCR3, RP11-397E7.4, CCR2, TEX56P, DUSP26, PF4, RPL7P18, CLEC3B, TRIM15, MICD, KIF25, THBS4, NAT8B, TEX44, NAT8, SEPHS2P1, TREML4,
AL672296.1, HSPA8P15, ABC7-481722F1.1, RP11-798K23.5, TREML1, ANK1, NCF2, SLC6A7, LY6G6F, LMCD1, RP11-501M7.1, RP11-281O15.7, IP6K3, FGF17, LY9, RP1-302G2.5, FAM162B, SMCO1, TREML3P, CHI3L1, IL7R, CRIP3, HMGB3P3, LTB, LRIT3,
GIMAP1-GIMAP5, HMGCLL1, CLCN1, FBXO40, PDCL3P4, TRAT1, CD247, SERPINB9, RNF149, TPT1P5, RP3-525L6.2, SLAMF7, ANKDD1B, GPR171, AC132008.1, PKLR, CD28, ABTB1, CCL26, LARP1P1, PLB1, EVC2, TRBV20-1, PILRA, PAQR9,
TXLNB, CTB-2L9.1, GIMAP8, CXCR1, MUSTN1, GPR25, MEIKIN, VIT, PCDHB18P, CD48, DDTP1, TICAM2, LTA, RPS20P4, C6orf52, CHRNA1, RP11-529F4.1, TMED11P, CYP21A2, ALMS1P1, FOSL1P1, SOX17, RP11-102M11.1, CNRIP1, TMEM176B
